Organism: Caenorhabditis elegans
Source: WormBase anatomy annotations
Further genes annotated only to more specific terms: 3614

Genes expressed here (16):
- dyf-1 (Tetratricopeptide repeat protein 30 homolog): partial, WBPaper00026601
- dyf-11 (TRAF3-interacting protein 1): WBPaper00031483
- dyf-5 (Serine/threonine-protein kinase dyf-5): WBPaper00029264
- F47G4.5 (Katanin_con80 domain-containing protein): WBPaper00049039
- hyls-1 (Centriolar and ciliogenesis-associated protein hyls-1;Hydrolethalus syndrome protein 1 homolog): WBPaper00035062
- igcm-1 (B-cell receptor CD22-like): WBPaper00033047
- ins-11 (B-chain-like peptide): WBPaper00004623; WBPaper00053664
- kal-1 (WAP-type 'four-disulfide core): WBPaper00004727
- mks-6 (C2 domain-containing protein): partial, WBPaper00026601
- nphp-1 (Nephrocystin-1-like protein): WBPaper00025119
- nphp-4 (uncharacterized protein): WBPaper00025119
- nubp-1 (Cytosolic Fe-S cluster assembly factor NUBP1 homolog): WBPaper00043889
- pkc-2 (Protein kinase C;Protein kinase C-like 2): WBPaper00002733
- ptr-25 (SSD domain-containing protein): uncertain, WBPaper00004698
- snf-3 (Sodium- and chloride-dependent betaine transporter): WBPaper00044443
- srab-12 (Serpentine Receptor, class AB (class A-like)): uncertain, WBPaper00024667

Genes expressed here: WBPaper00004623 (9):
ins-2, ins-22, ins-23, ins-3, ins-4, ins-5, ins-6, ins-7, ins-8

Genes expressed here: WBPaper00024175 (4):
bbs-1, bbs-2, osm-12, bbs-8

Genes expressed here: WBPaper00026601 (7):
- arl-13 (ADP-ribosylation factor-like protein 13B)
- dyf-13 (Intraflagellar transport protein 56 homolog)
- dyf-18 (Protein kinase domain-containing protein)
- dylt-2 (Tctex1 domain-containing protein 2)
- ifta-1 (Anaphase-promoting complex subunit 4-like WD40 domain-containing protein)
- mksr-2 (B9 domain-containing protein 2)
- nphp-2 (ANK_REP_REGION domain-containing protein)

Genes expressed here: WBPaper00039866 (4):
mks-3, tmem-231, nssp-59, tmem-17

Structure: outer labial neuron
neuron type, set of  six neurons in the outer labial sensillum.
Identifier: WBbt:0006801
Parent terms: is a ciliated neuron; is a mechanosensory neuron; part of outer labial sensillum
Child terms with annotated genes: OLL (3432); OLQ (775)
